Organism: Homo sapiens
Source: Enrichr library DGIdb Drug Targets 2024
Set type: protein targets of a drug or compound
Resource: https://dgidb.org/

Genes (9):
- ABCG2 (ATP binding cassette subfamily G member 2 (JR blood group))
- ADRA1A (adrenoceptor alpha 1A)
- ADRA1B (adrenoceptor alpha 1B)
- ADRA1D (adrenoceptor alpha 1D)
- AR (androgen receptor)
- CYP3A4 (cytochrome P450 family 3 subfamily A member 4)
- HSD17B10 (hydroxysteroid 17-beta dehydrogenase 10)
- MAPK8 (mitogen-activated protein kinase 8)
- NOS1 (nitric oxide synthase 1)

Gene list: PRAZOSIN
